# magnesium ion transmembrane transport

Organism: Macaca mulatta
Source: Gene Ontology annotations
Aspect: biological process
Evidence codes: IBA biological aspect of ancestor; IEA electronic annotation

The directed movement of magnesium ion across a membrane.

Genes annotated directly (2):
- MAGT1 (magnesium transporter 1): involved in, IEA; IBA
- TUSC3 (tumor suppressor candidate 3): involved in, IEA; IBA

Genes annotated directly: involved in, IEA (13):
CNNM2, CNNM4, NIPA1, NIPA2, NIPAL1, NIPAL2, NIPAL3, NIPAL4, SLC41A1, SLC41A2, SLC41A3, TRPM6, TRPM7

Further genes annotated to more specific terms (2):
MRS2, TMEM94

Identifier: GO:1903830
Parent terms: is a magnesium ion transport; is a monoatomic cation transmembrane transport
Child terms with annotated genes: mitochondrial magnesium ion transmembrane transport (2); magnesium ion transport from cytosol to endoplasmic reticulum (1)
